Gene set: HS 936.T
Species: Homo sapiens
Database: Harmonizome dataset Klijn et al., Nat. Biotechnol., 2015 Cell Line Gene Expression Profiles
Set type: cell line
Association: gene-cell line associations by differential expression of gene across cell lines
Measurement: gene expression by RNA-seq

High expression (1264):
SLIT1, APOLD1, GPR137B, NT5DC1, RAB27A, IVNS1ABP, FIRRM, SLC19A2, SAMM50, ASAH1, MYEF2, SLC24A5, STX7, C12orf60, METTL9, ETV5, ST3GAL5, ZFYVE16, VPS53, PIR-FIGF, PIR, ZBTB24, MIR3911, ATOX1, RRAGD,
GSTO1, BTG3, CREM, PBK, MLANA, TUBA8, FASTKD2, SLC16A6, STXBP1, SOAT1, EXO1, SACM1L, GPAT4, CHAF1B, OSTM1, RAB6B, XKR9, DSTYK, RNF14, MITF, MDH1, ZNF280D, FMO4, RGS12, HPS4,
NHSL1, ATP6V1H, C21orf91, TRIM23, ZCCHC9, SLC31A1, SS18L1, MREG, NR4A3, PLSCR1, MC1R, TMEM161B-DT, USP50, ANKS1A, TDRD7, MAD2L1BP, LYSET, YWHAH, ABCD1, ECM1, TRMT1L, PIP4P2, ECD, LONRF1, CDK2,
CNTD1, HDDC2, ZFYVE26, IDH3A, ZC3H13, SLC39A11, CILK1, DONSON, IL12RB2, PINX1, CTSZ, CIAO2A, WIPI1, FMN1, MAFF, LRGUK, PRKAR1A, HEXB, VDAC1, THEM4, PLEKHH1, CMC1, SHTN1, VEPH1, VPS18,
IL16, TMEM161B, CTNNB1, FBXO22-AS1, FBXO22, ADIPOR1, TTYH3, FOXRED2, MIR635, LDB3, IGSF8, MT-ATP8, COPA, CDC16, LRRC34, CTSB, QDPR, GYG2, RHOQ, TSPAN14, R3HCC1L, ZCWPW1, MYO5A, G3BP1, GPM6B, RXYLT1,
TRAF3IP2, CD63, MSRB2, CTSA, MGME1, GOLGA7B, MKKS, CHURC1-FNTB, FNTB, MIPEPP3, RANBP10, CCDC43, DHX32, KIN, BCL2A1, MORN2, COX7B, NDUFA8, NKIRAS1, SRP14-DT, MYLK3, LGALS3, CHCHD6, MTX2, ATP5MC3,
NPL, PRKD3, UBL3, PLEKHA5, CAPN3, IL1RAP, HEXA, TSPAN10, CDC42EP3, RASSF3, USP8, RAD51C, IFI16, LOC100128130, CDK17, FBXO32, USP53, INPP5F, EOGT, FXYD5, OXNAD1, SH3BP4, TBC1D7, ATP6V1E1, ALMS1P1,
FAHD2B, IFT81, TRAK2, G3BP2, SEMA4C, SGK1, NUDT12, FH, SNHG16, HSPA4, TUBGCP5, TESK2, BLM, ATP5PF, TOMM7, WDSUB1, RINT1, PMEL, SSH1, OPHN1, SLC39A6, ATP6V1D, SPARCL1, HEXA-AS1, GNPDA1,
SEMA6A, RAB7A, ESCO2, S100A1, PTTG1IP, NUSAP1, LONP2, PCNA, ABCA17P, NHSL1-AS1, CISD1, RAB38, UBE2B, TCFL5, ACSL3, RENBP, PLEKHO2, ST6GALNAC2, RMDN2, ITPKB, ST7-AS2, STRADB, ILKAP, GM2A, SMAD5,
RASGRF1, AGGF1, COMMD4, VPS33B, ANKRD39, PSMB4, CFAP61, CLCN7, DAB2, UGCG, VPS26C, ATP6V1C1, BMPR2, SLC38A6, HADHB, AVPI1, POLR3G, ABHD2, TTC39A, AFG1L, TMEM60, TMCC2, IQCK, NDUFB3, ST7-OT3,
TMEM229B, TMEM164, MDH1B, EFCAB10, NDUFB5, DEPDC5, PANK2, BRCA1, MTFMT, CMC2, AMZ2, CKMT2-AS1, CEP162, DPH6-DT, LINS1, DDTL, SYNJ1, FN3K, SESN1, KCNE2, PIK3R4, SMG1P2, FGD1, ANXA5, MICAL1,
FASTKD5, COX7C, ST7, CHST11, CTSL, DTNBP1, DDT, SLC25A5, RPS27L, GPR161, NDUFV3, TIGAR, EIF1, UBAP1L, CDK5RAP2, ABHD14B, ARIH1, ENKUR, SLU7, CCDC171, TMEM33, ZNF106, CDS2, MT-TR, DPH3P1,
ZNF367, PLXNC1, SLC1A4, ANKRD28, TYW5, LOC728715, XPNPEP1, HSP90AA4P, ACO2, BCAS3, SNX9, WDFY1, TUBB4A, PTP4A1, GPD2, CCDC136, FBXO7, TAB3, SRBD1, CDC27, UCHL5, MNS1, DEXI, SLC25A40, PPIP5K2,
BCAP29, SECISBP2L, KDM4D, ARF6, APOO, WDR91, CDIP1, ZNF658, PIGB, PIGH, HEY1, RTF2, GBA1, SLF2, CA14, EFCAB7, ECHDC1, GRIN2C, NIPSNAP2, ENO4, SLX1A, SIRPA, PHTF2, RETSAT, MED9,
RAP2B, LOC100130157, NPAT, ANKRD6, USP48, TCEAL8, NAXE, TRIM62, ZBED3-AS1, CYTH3, NAV2, KGD4, GRAMD4, TEX14, MT-ATP6, UHMK1, SLC35B4, C1orf21, PSTK, NDUFA1, C2orf69, ATP1A1-AS1, EIF5A2, ATP5PD, DCTN4,
FAM229B, LOC100129550, FYCO1, REV3L, MEIG1, SETD9, PRMT7, WDR31, DNAJC13, VPS16, ARFGAP3, EIF1B, GMPS, SH2B3, RAD51B, RWDD1, KATNBL1P6, MT-TH, PRELID2, BACE2, ATP6V0E1, FBH1, AHCYL1, SDC3, SH3BGR,
SNX10, ATP5PO, CYCS, MBP, ALDH9A1, LINC01588, FIG4, NIN, FANCI, RPS6KA5, MT-TS1, ITGB3BP, BLOC1S6, SLC15A4, BAMBI, GNPTAB, ZBED8, IGIP, PLD1, SLC6A8, MICOS10-NBL1, C10orf88, LSM8, GPR3, OSGEPL1,
SMIM3, MACIR, PKNOX1, ZFAND5, MT-TG, NAGA, LOC100289092, B3GLCT, LOC389831, AQP6, SPC25, UBE2T, SLC4A9, CDK1, TANGO2, SLC25A4, EHHADH-AS1, IFT27, GK, C21orf91-OT1, GDF15, UTP18, USP33, STX6, RNFT1,
ALAS1, CETN3, CDC6, ACSL1, COX5A, UTP11, MRPL35, HMGXB4, KAT14, GGNBP2, MED15, BBS9, SDHAF4, SLC25A14, OSBPL9, MTFR1L, NDUFAF4, PSEN2, NBL1, GLMP, SDHB, RAB11FIP2, LRRC39, BCL2L13, ARSG,
STAG3, PFKFB4, JADE2, SASH1, HADHA, HLTF, KATNBL1, PTPDC1, CHIC1, ZNF438, NCAPG, SCML1, TIMM17A, SPMIP4, TNFRSF10B, BRIP1, SRSF8, TBK1, GOT1, ACP5, CPQ, MIPEP, AFF4, NCOA4, CIMIP2B,
CDK5R1, SYTL2, CIT, FLOT1, MBTPS2, VPS41, GAK, RPL26L1, C5orf22, SLC5A4, ATP5MC1, SUGCT, DSN1, PAIP2, DIP2C, SPAG9, NEDD9, GLA, INPP4B, NHLRC3, HSPBAP1, ACTR10, FAM184A, KRT10-AS1, GREB1,
TRIB2, LOC100130357, DUSP4, FKBP15, FAM167B, CCNH, MIR4315-1, KIF4B, FAH, THUMPD3, MCMBP, ARPP19, PRIMPOL, CRYZL1, KLF9, PIGP, TMEM138, ANKS1B, THNSL1, RNF130, TRAPPC13, GNG12, ITGB1BP1, BFAR, CRTAP,
BOLA3, CBR3-AS1, HMGXB3, MGAT1, SKIC8, POMP, SYCP3, HNRNPF, DHX40, KIF23, MTERF1, GBA1LP, SLC23A2, LOC100506207, TNFRSF14, OPN1SW, METTL23, MAPDA, SLFN5, CCNG1, SETDB2, GGA1, OPA1, LOC100510710, NDUFA6,
KIFAP3, NUP210L, COMMD8, POLK, PSAP, TASOR, PDCD10, SNRPB2, UBXN2A, HSDL1, PET117, BIN3, TMEM17, BCAN, FAXDC2, MRPL44, CASC2, TEFM, HIGD1A, SWT1, SMPDL3A, FAM53B, FAXC, DNAJC28, PCLAF,
GSDME, ZNF697, CHPT1, COQ3, CYB561A3, ZC2HC1C, RAB29, GFM2, GINS1, RAD51D, KIF17, ZNF684, ZFR2, XPO4, MT-CO2, ANKRD54, GDPD1, IMPA1, HS1BP3, THAP10, APOBEC3A, MINDY3, ZMYND12, KAT2B, ACOT7,
TXNRD3, POC5, MICOS10, CSPG4, PIP4K2A, DYNC1LI2, ZBTB33, GUSB, WDR11, STAM2, EPHA4, CNOT10, WBP11, DIRAS1, CCDC13, LOC145783, JOSD1, TBC1D16, VMA12, PIGC, SDCBP, OAZ2, MBLAC2, SLC71A2, SRRD,
CRYL1, TTC7B, PWP1, TCEAL9, DMXL2, ETV4, KIAA1614, USP32, TOM1, LAMP2, PLEKHH2, CENPQ, BOLA2B, FUCA1, BBS5, PIGX, PCNA-AS1, CABLES1, OIP5-AS1, ABCA5, NRBF2, ZFYVE19, ITGA7, TTC3, SHC4,
EMC3, PARVB, TBC1D10A, DNAAF1, BECN1, MIR1244-2, CDC45, FARP2, ZCWPW2, PHYH, MSH3, DENND10P1, MT-TL2, CKS2, NUF2, BRI3, STARD5, SCYL3, STK17A, SNRPE, ENOX2, VAT1, GXYLT1, TBCA, MRAP,
SLC49A4, ANKRD27, LPAR6, MYH10, RTN4IP1, CLVS1, SORBS1, SYCP2, IFT88, LMLN, RCN2, MT-TS2, MYO1D, MORF4L2, GPR19, LINC00963, CEP120, CROT, PFKM, CREBL2, MT-TW, GAS2L3, UBE3A, MGST3, CDKL3,
FAM186B, SPRY4, HNRNPA3P1, TMEM230, F8, FXR1, ERO1B, RNF144A, SNX2, UQCRC2, RFC4, PRR14L, POLH, SMG8, VMA21, COPRS, ATP6V0D1, MCM8, TMEM50B, COXFA4, SPG11, AARS2, LOC257396, BRME1, GORAB,
AKAP7, CYP2U1, HMMR, PTTG1, KCNIP4, FAM91A1, BLOC1S2, FAM81A, CERS1, FERRY3, LOC148709, PGAP6, MRPS16, GSTM4, SLC26A4, ACSBG1, ACBD6, ZMAT3, EPCIP-AS1, UQCRC1, FBXL4, EGR2, LYRM2, ZDHHC6, LOC100507520,
MCOLN1, MIMS2, FBXO43, IFNGR2, FAM114A2, RTCB, NDUFS1, CYP4V2, MASTL, S100A13, CD302, ATG10, SH3PXD2B, AMACR, PDHA1, FASTKD1, AP1S2, GNS, DUT, KBTBD2, SLC67A1-AS, MORC3, RBBP5, C1QTNF3-AMACR, NQO2,
GPATCH11, TMCO1, IGF1R, RGS20, CLTC, TMEM117, XPC, BNIP2, FAM227B, MOB3B, RAB3A, ATP1A1, CSTF2T, PALB2, SMIM11, BHLHE40, MRPL27, SWAP70, CGGBP1, LOC100289495, CYP27A1, PROS1, GOLGA4, MRNIP, ZNF280C,
RAB5B, PARN, PPM1A, ZFYVE1, SMS, PLGRKT, HROB, HINT1, FAAHP1, FIGNL1, RFTN2, TIPIN, EIF4E3, TNFRSF19, SAR1B, BTBD8, SCRN3, CPEB2, SUMO1P3, REPS1, RPGR, ZBTB41, ITPRIP, LOC283038, RIPK4,
NSA2, USP27X, ERFE, IMMT, GNPDA2, SLX1A-SULT1A3, FANCD2OS, CFAP20DC, DYDC2, TEX30, DYRK1A, CDIN1, STKLD1, MGC16275, ENO2, MAP2K5, PIN4P1, DEPDC1B, CCDC181, PKD1L1, TMEM232, SEPTIN3, SV2A, IFT172, LCA5,
LYST, PITRM1, CHST6, TNFAIP3, SMC4, YTHDF2, SHCBP1, CENPN, PTPRG-AS1, ITGA2B, GPR180, UQCC5, CITED1, CERK, PSMG1, ABCG5, MCM3AP-AS1, FAM120C, CFAP43, AKAP19, ELOVL7, SMIM30, GLRX2, UMAD1, ETF1,
WDR76, FDXR, CBR3, PFN4, ATP6V0A1, RNF2, FKBP11, COP1, MMD, ARL8B, ATP5MK, ANKRD23, ABHD6, ARHGEF11, TACO1, PIGA, MAN1C1, RHEB, GPRC5B, PHF7, ENTPD3-AS1, SSR4P1, TIPRL, FAM20B, DUSP3,
SNX32, TTYH2, ACTA2, CENPL, SIMC1, PPM1K, LRRIQ3, OAT, SKIC3, TOR1AIP2, PRIM1, AMDHD1, ACVR1C, SLC25A3, ATP7A, PFKFB2, GUF1, ITGA9, TAX1BP1, ATP6V1B2, BBS4, SPG21, NUP50-DT, GPNMB, TSHZ1,
PLCB4, VMP1, TMEM268, KIF11, PRPS2, ATP1B3, NCK2, TNKS2, MTURN, SEC23IP, KLHL41, FAM161A, GRAMD1B, ATIC, ADGRG1, MIR4263, CEP112, CERT1, GZF1, SLA2, UQCRH, AMZ2P1, PPM1D, PIKFYVE, RAB1A,
NQO1, PKD1L3, GTF3C3, FANCM, DECR1, PITRM1-AS1, DHRS11, MPC1, ZNF441, COX20, TCF7, ZFYVE27, EID1, MT-TD, TMEM68, RPP14, LOC100132352, COPS8, HACE1, PRG4, TOPBP1, IAH1, OXSM, CIPC, MTNAP1,
COQ10B, C7orf25, LOC100506679, UQCRHL, SGO1, TRIM32, ZNF343, OSER1-DT, SGTB, LOC642236, HSPA12A, C9orf40, CEP95, C15orf40, TRPV2, MINPP1, GALK2, MTND2P28, BSX, DUSP19, MCC, MAPK1, LOC644936, GSTA4, APPBP2,
LOC100294145, ZNF25, SERPINE3, ATM, SORT1, TP53TG1, TENT2, EMC7, DOCK4, MAT2B, PEX11A, RBM18, SNX30, MDM2, TP53INP2, APOBEC3B, FUNDC1, DRG1, LOC654841, UQCRQ, HYKK, HSPA9, CREBRF, IMMP2L, GAREM2,
SCARNA9, ARMH4, NRP2, IFTAP, TOR3A, RNF20, BLZF1, CRTC3, ATG4C, ATP5F1EP2, RNF4, MCIDAS, MTFR2, AATF, RFWD3, PECR, ORC6, RAB13, TMEM88, RETREG1, NME7, TUBGCP4, ATP5F1C, SFXN1, ACYP1,
RIOK2, EIF4A3, SCAPER, GCFC2, LOC100506804, SUCLG1, KANK1, RRM2B, FLJ37035, HCCS, DOCK10, NMD3, ADO, GRK3, TACR2, MGAT5B, NOAZFP, LOC100506674, DDX59, LOC100505932, CACYBP, SLC24A1, CHCHD3, CENPS, PPP1R3F,
MRPS25, RPS6KA2, TM7SF3, CHN2, CHM, IFT25, RGS9BP, NSMCE3, APOE, SPAG16, NARS2, NANS, EPM2A, ZNF337, APOBEC3C, CC2D2A, LOC100506476, USP4, NUDT17, RNASEL, UBXN8, CFAP126, MTERF2, CASTOR3P, ORC3,
FBXL5, CACHD1, STOM, SNX27, INKA2, GJA9, LACTB2, MTRNR2L1, MYO9B, NANOS1, ABHD10, RBM45, ZNF503, FAM120B, MRPL39, XTBD1, LDAH, ARF2P, RBBP7, LRRC49, ARHGAP42, TYRO3, MOSPD2, IL10RB, CD79A,
MTCP1, ATP5MJ, DOCK7, HEATR5A, SLC67A1, MID1, CCDC192, DERA, FAM228B, PYROXD1, ANKRA2, ULK2, GTF2A2, EMC4, C5orf34, NEDD4L, NDUFB1, CEP78, ULK4, EHHADH, TOMM20L, CTSK, PDE4B, SNORD1C, YAE1,
LOC283588, PSMD10, DUBR, TNFSF13B, CAPS2, INAFM2, EIF3A, TTC1, FMR1, FUCA2, HESX1, SLC25A5-AS1, POLA1, NIPA2, TEKT4P2, TMEM38B, PTER, THBS4, ASPNAT, SPAG5, IGSF3, RNF157, RAD9B, MESD, CCDC50,
ARMC9, BEST1, MT-TK, MAD1L1, SLF1, CENPS-CORT, CHMP1B, CRIPT, PDCD7, LHFPL2, RAG2, LOC100134091, TTC8, MOAP1, ERBIN, RNF157-AS1, RGS10, LCORL, RPP30, UBR1, MIR4709, RORA, ABRACL, SPRY2, PLEKHG1,
SF3A1, PGK1, COIL, NSMCE2, KLHL22, NPC2, MAP3K12, NKAP, ZNF322, MT-ND6, ROPN1L, CEP63, RNF185, IWS1, MPHOSPH8, YWHAH-AS1, MIEF1, RPS10P7, EME1, RBMX2, ATP6V1G1, METTL6, TM2D1, ACMSD, SOD1,
MRPL40, RNF13, UBE2G2, DDX1, DPH3, CC2D2B, FAM86DP, CKMT2, COG1, DNAJC18, CEMP1, FGD5, SLC25A46

Low expression (347):
EBPL, NEMP2, LINC00630, SLC25A38, KDM2A, ZSCAN5A, NAA40, LIMD1, RCE1, SNORD33, PRMT1, LIMD1-AS1, SAMHD1, HSD17B7, ZNF48, PER1, OTUB1, PRPF31, DMAC2, DHCR24, FHIP1B, NFRKB, NUDT16L1, RAB1B, MED29,
SLC25A22, CNOT3, ARF1, ZNF35, STX5, MARK2, RPS6KB2, POU2F2, PNPLA2, SNX15, TAF5L, MUC6, YIF1A, TOB2P1, SYVN1, CYTH2, MEF2B, NKAPP1, ZNF816, FKBP5, SMG9, VPS51, LOC100130950, INTS5, ADORA2B,
CTU1, IGFALS, PPP2R1A, GGN, CFD, PYCR3, R3HDM4, SLC38A2, C9orf163, ZNF865, GRWD1, MEN1, INO80B, TRIM11, TET3, ALPK3, MLST8, ZNF888, ARFGAP2, FAM47E-STBD1, RUVBL2, VASN, COA4, GJC2, SNAP47,
CPSF7, FAM89B, STX1B, ZNF202, FIZ1, MRM3, DOHH, U2AF2, MRPL49, PPP1CA, TOMM40, ALCAM, GPR35, NELFB, CCDC183, DOLPP1, EHD1, HYOU1, SYMPK, HPD, MRPL28, IBA57, GLOD4, C8orf82, CARNS1,
NFKBIB, PROSER3, C1orf35, EPN1, UQCC3, SNORD54, SIPA1L3, DDX49, TAGLN, ZNF594, RPL28, ACTR1B, PSMB6, GMEB2, ZNF799, TSSC4, ATF5, ARFIP2, ZNRD2, ACBD3, INO80B-WBP1, PTPA, ERCC2, CCDC97, DEPP1,
RNF121, STRN4, ZNF776, CACTIN, ZNF252P-AS1, KAT5, PODXL, JMJD4, BCKDHA, NMB, CDK2AP2, KLC3, ZNF416, CCDC85B, MOB2, ZNF573, TBC1D10C, RBM14-RBM4, ZNF432, AP2A2, MYORG, APLP2, ZNF607, TMEM42, SLC22A20P,
CEACAM19, MRPL55, ZNF628, FADS3, CAND2, MIR3176, CCDC81, TKFC, NR1H3, SART1, EOLA2-DT, BANF1, SNORA14B, DPH7, CCDC183-AS1, LIN7C, ZNF551, JUN, MORC2, ZNF678, ANTKMT, METTL26, CPSF1, PIAS4, ZNF302,
YIF1B, MAN1B1-DT, LTO1, RPUSD4, NOL6, LOC100287497, C4B_2, SNORA57, IER2, NFKBIA, MORN3, SLC30A1, CAMK2G, LOC728752, LINC00933, POLR2G, CDHR5, ARR3, GSK3A, TIMM22, FKBP1B, ARHGEF37, CLSTN3, SPATA31H1, C2CD2,
MYO15A, RPL7L1, MGA, URB2, UPF1, DHCR7, CELF1, FGFBP3, MTERF4, ING5, ZNHIT2, MIR4722, RELA, RFX1, ZNF419, LOC100130093, LOC389906, TRAPPC5, YIPF2, ZNF814, SNHG32, IL4I1, GEMIN4, ERMAP, PRKAB1,
MIR3620, PGAP2, ARHGAP35, PPP1R14B, U2AF1L4, FBXL19, SNORD55, MTA2, RAD9A, DLG4, TMEM120B, NOSIP, ZNF468, C22orf15, RBM42, CENPV, ZNF547, ZNF483, NIPSNAP1, PPP1R16A, BTBD2, CHID1, SNORD97, ZBTB22, ZNF574,
TRMT112, SLC35A2, RAB40C, DGKD, SERP1, SDE2, KCNJ14, KAT8, H3-3A, RTN3, TRAPPC2B, SLC43A2, KCNJ5-AS1, AAMP, MIR3610, SURF6, RASSF7, AKT1S1, DPH2, POLR1G, C11ORF48, CHCHD10, RNF26, STT3A, NUP98,
DGKZ, GPATCH2, BRMS1, WDR74, LRRC17, RBM4, RNA28S5, SARS2, ZNF613, CTDSP1, SNHG1, VAMP5, WDR18, NDUFS8, EOLA1-DT, SPHK2, SPSB3, BCAT2, KMT5B, ZNF404, ZNF579, HSPBP1, LOC729162, SCAF1, PAQR7,
LOC728975, RABAC1, DEDD2, GRK2, IRF2BP1, ZNF444, LILRB3, ZNF320, C4B, WFIKKN1, LOC100506548, OPLAH, ZNF787, TMEM216, AKT2, OGFRP1, MVD, MFSD11, SRD5A1, EI24, PCNX3, TMEM258, TAF10, HNRNPUL2-BSCL2, ABCC6,
NOP53, TBCB, C19orf48P, MYADML2, VASP, CFAP251, SMARCA5-AS1, DDX51, GSE1, MVK, MED16, METTL16, TMPRSS6, ANKS3, CTDSP2, CENATAC, PRR12, SNORA3B, PLIN5, TBC1D17, PUF60, SRRM2-AS1
